Organism: Homo sapiens
Source: Harmonizome dataset DISEASES Text-mining Gene-Disease Association Evidence Scores
Set type: disease
Association: gene-disease associations from automated text-mining of biomedical literature
Measurement: association by text-mining

Genes (37):
- PDCD11 (programmed cell death 11)
- TRPC4AP (transient receptor potential cation channel subfamily C member 4 associated protein)
- CCT5 (chaperonin containing TCP1 subunit 5)
- TNP1 (transition protein 1)
- BIN2 (bridging integrator 2)
- SNORA29 (small nucleolar RNA, H/ACA box 29)
- PDIA3 (protein disulfide isomerase family A member 3)
- HM13 (histocompatibility minor 13)
- TNFRSF13C (TNF receptor superfamily member 13C)
- SH3BP5 (SH3 domain binding protein 5)
- CYBB (cytochrome b-245 beta chain)
- H4C12 (H4 clustered histone 12)
- H4C2 (H4 clustered histone 2)
- H4C15 (H4 clustered histone 15)
- H4C3 (H4 clustered histone 3)
- H4C6 (H4 clustered histone 6)
- H4C5 (H4 clustered histone 5)
- H4C4 (H4 clustered histone 4)
- H4C8 (H4 clustered histone 8)
- H4C9 (H4 clustered histone 9)
- H4C11 (H4 clustered histone 11)
- H4C1 (H4 clustered histone 1)
- H4C14 (H4 clustered histone 14)
- H4C13 (H4 clustered histone 13)
- H4C16 (H4 histone 16)
- RNASE2 (ribonuclease A family member 2)
- ST8SIA2 (ST8 alpha-N-acetyl-neuraminide alpha-2,8-sialyltransferase 2)
- CD163 (CD163 molecule)
- CD6 (CD6 molecule)
- CRP (C-reactive protein)
- KLK3 (kallikrein related peptidase 3)
- TNFSF13B (TNF superfamily member 13b)
- HMGB1 (high mobility group box 1)
- MRAP (melanocortin 2 receptor accessory protein)
- CARD17P (caspase recruitment domain family member 17, pseudogene)
- IFNA2 (interferon alpha 2)
- CHGA (chromogranin A)

Gene list: epididymo-orchitis
